# ADCK5 (aarF domain containing kinase 5)

Organism: Homo sapiens
Source: KEA3, HIPPIE library
Content: binding partners from HIPPIE

Interacting proteins (27):
- UQCRH (ubiquinol-cytochrome c reductase hinge protein)
- TNS2 (tensin 2)
- COQ8B (coenzyme Q8B)
- CHCHD2 (coiled-coil-helix-coiled-coil-helix domain containing 2)
- COQ8A (coenzyme Q8A)
- COQ3 (coenzyme Q3, methyltransferase)
- CLPB (ClpB family mitochondrial disaggregase)
- ERAL1 (Era like 12S mitochondrial rRNA chaperone 1)
- ALDH3A2 (aldehyde dehydrogenase 3 family member A2)
- HSPA6 (heat shock protein family A (Hsp70) member 6)
- RHOD (ras homolog family member D)
- PMPCA (peptidase, mitochondrial processing subunit alpha)
- POLDIP2 (DNA polymerase delta interacting protein 2)
- PREP (prolyl endopeptidase)
- COQ7 (coenzyme Q7, hydroxylase)
- ADCK5 (aarF domain containing kinase 5)
- COQ5 (coenzyme Q5, methyltransferase)
- IMMT (inner membrane mitochondrial protein)
- PMPCB (peptidase, mitochondrial processing subunit beta)
- COQ9 (coenzyme Q9)
- STOML2 (stomatin like 2)
- APOOL (apolipoprotein O like)
- C1QBP (complement C1q binding protein)
- FUS (FUS DNA/RNA binding protein)
- TIMM44 (translocase of inner mitochondrial membrane 44)
- COQ6 (coenzyme Q6, monooxygenase)
- GOLPH3 (golgi phosphoprotein 3)
